# cell type cancer

Organism: Homo sapiens
Source: Harmonizome dataset GWASdb SNP-Disease Associations
Set type: disease
Association: gene-disease associations by manual GWAS curation
Measurement: genetic association by data aggregation from genome-wide association and other genetic association studies

A cancer that is classified by the type of cell from which it is derived. (Human Disease Ontology, DOID_0050687)

Genes (173):
FUT6, FUT2, ABO, IRF4, FUT3, FAM3B, RASIP1, AFP, MGMT, PPIP5K1, DBP, FUT2BP, FUT1, RPL18, SULT2B1, B3GNT3, DCC, SASH1, PLA2G6, DOCK1, MAP1A, CA11, CHST11, TP53BP1, NID1,
MTAP, CRTAM, RASGRF2, PVT1, SDK1, SLC7A14, APBA2, USP10, KAT2B, THRB, LINC00189, LINGO2, PLGRKT, ABCC1, SND1, FARP1, CACNA1C, MMP14, OGFRL1, FRMD8, GRIK2, PIP5K1B, CEP350, PCSK6, IQSEC3,
ITPR2, ADAMTS2, MAN1B1, LOC146513, SHROOM3, ZMYND15, TTYH1, LOC100507195, ETV1, BTNL2, ALKBH6, FBXO33, PPP4R1L, CLIP3, SRGAP1, ETV6, PTPRJ, SHC4, SCARB1, PTPRO, PAQR5, GPA33, ANKRD17, ADARB2, NFIB,
AIFM2, SP100, VWF, GTSF1, RNF168, USP34, FAM13A, DPH6, ACOXL, FOXP1, MRPL23, ARHGEF10, PPA2, SLC17A8, GSDME, DLG2, PRKN, GNAI1, NUDT3, PITPNM3, DOCK5, CDH23, DGKI, TMEM222, CEP128,
DAB1, PKHD1, GABRB1, AADACL3, LNX1, ARID1A, INSC, LOXHD1, MARCHF1, MTHFR, PPIH, TRAM2, SLIT3, MROH2A, RAI1, MTUS1, ADGRB3, ONECUT2, ZNF395, JAG1, CCDC3, KDM1A, HTR4, WWOX, SIM1,
MGAT5B, NELL1, NFATC2, SYK, FHIT, SNTB1, CNTNAP2, PREX2, GALNT5, MMP2, SOX5, OPCML, RPS6KA2, TAF3, SAMD4A, GALNT13, AQR, ATRNL1, FGF14, CNTN4, ZBTB46, POLE, STRN4, TPTE2, EIF3L,
ITSN1, HS6ST3, UBE2E2, SLC36A4, IRAK3, USP47, BCR, LOC643406, SORCS3, PCSK5, COL25A1, RASGRP3, GRIK4, GPC5, ASIC2, CAMK4, PTPRG, TCF7L2, CRYL1, FTO, NPAS3, RPTOR, TSPEAR

Link: http://jjwanglab.org/gwasdb/gwasdb2/gwasdb2/go_trait/DOID:0050687
